attachment of meiotic spindle microtubules to kinetochore
Candida dubliniensis CD36, Gene Ontology annotations

The cellular process in which spindle microtubules become physically associated with the proteins making up the kinetochore complex in meiosis.

Identifier: GO:0051316
Synonyms: attachment of spindle microtubules to meiotic chromosome
Parent terms: is a attachment of spindle microtubules to kinetochore; is a meiotic cell cycle process; part of meiotic metaphase chromosome alignment
Child terms with annotated genes: spindle attachment to meiosis I kinetochore (2); attachment of meiotic spindle microtubules to meiosis II kinetochore (1)
Aspect: biological process
Evidence codes: IEA electronic annotation

Genes annotated directly (1):
- IPL1 (aurora kinase): acts upstream of or within, IEA

Further genes annotated to more specific terms (3):
CD36_27700, CDC5, PDS5
